# ATF3 (activating transcription factor 3) (part 1 of 8)

Organism: Homo sapiens
Source: GTRD 20.06
Method: at least one ChIP-seq meta-cluster of the factor in the promoter, -1000 to +100 bp from the transcription start site

Bound genes (21311):
CNTD1, LMBRD2, VPS8, LRRC71, ENSG00000279430, ENSG00000249183, EN1, SLC38A2, SCIRT, HHIPL2, LETM2, TTLL1, AC244453.2, LTF, GPR39, AC022784.6, POLE2, CDK5RAP3, PPM1K-DT, ENSG00000262831, LDOC1, ENSG00000251204, SLC37A3, MCM3, NKX2-1,
SRD5A3, ZNF256, RGS14, ENSG00000279450, ATG16L1, SMG1, SNIP1, ANO8, INAFM2, ENSG00000262481, AC011815.1, VARS2, CISD2, RPL36P12, PPT1, CCKBR, RABAC1, ZSCAN30, APAF1, SPECC1, DUSP7, HDAC11, AC022188.1, TMEM125, MIR4527,
AC004156.1, MUTYH, DKK3, LOC124907880, MIS12, LINC01471, CTSL3P, AC093817.1, ERCC6L2-AS1, ENSG00000260944, AC112236.2, NLRC5, HOXA1, ZMIZ2, LINC00656, ENSG00000239944, FAM8A1, ENSG00000283162, RASSF7, ZNF295-AS1, ULBP3, SNORD115-1, AL442128.2, GIT1, C9orf47,
NCS1, LRRC2, ENSG00000228201, PCDHA8, MZT2B, LEMD1-AS1, BEX3, AHCY, ENSG00000250332, PTPA, RNF175, AC017015.2, MCTS2, AC015795.1, RGS2, ENSG00000231130, NBPF3, GAS2L1, RNFT1-DT, ENSG00000250727, PDCD4, TRPA1, P2RX7, AC078846.1, ASB1,
ZC3HAV1, PTPRVP, CBLC, ATP5MG, SPEF1, CAGE1, ZNF813, UNC13B, ARID4B, ARHGAP24, INSIG2, ENSG00000246982, CAPN15, LSM3, GLCCI1, URB1, LINC00494, PFDN4, AL353581.1, GNAT2, RPF2P2, AP000781.1, KDM7A-DT, SHISAL2B, ENSG00000204365,
ENSG00000223485, LINC02361, LINC00664, C19orf47, TMA7, LAMA2, MIR7845, SPON2, PBDC1, ACTL7A, PAOX, SLC52A2, LIX1L-AS1, ENPP1, SCRT2, BRAP, ISL2, PELO-AS1, ENSG00000278999, CBLL1-AS1, NDOR1, ENSG00000260450, FBXW2, LOC124900339, NDUFB1,
ENSG00000275157, SKI, ACTN3, LINC02209, TPTE2P7, AC126773.6, SLC4A9, MOCS2, HCFC2, TNFRSF13B, LINC02148, SFI1, STARD3, ADGRL1, NNMT, KRCC1, AC022098.2, ENSG00000257114, PRSS8, ORC4, TSLIG3B, AC007370.1, ALDH3A1, ITGA9, NOPCHAP1,
HMGN1P33, CCDC40, ABCC5-AS1, CCER1, LOC107984195, CCDC117, H2AC10P, ENSG00000245904, ENSG00000239809, MIR202HG, TARBP1, MARK3, AC084211.1, RIOK2, ENSG00000230337, ATP2A2, SGO1, BBOX1, RALY, ENSG00000250715, ACE, ENSG00000237947, ENSG00000253382, IDH3A, ZNF547,
C5orf15, GLUD1, OTULIN, RFX1, ERP29, ZNF329, ENSG00000251999, TOM1L2, GATAD2A, LINC00484, HNRNPAB, ENSG00000197536, KDM7A, PRRG4, NUPR1, HERPUD2-AS1, RIOX1, UST, ENSG00000213785, RPRD1A, RANBP10, CTNNAL1, SLC40A1, SPATA41, ITGAX,
AL117335.1, ILK, TTLL13, FBXO46, WDFY1, C1orf146, GOLGB1, ENSG00000231086, RNF111, ALOX12, AC073508.3, FKBP8, AL049775.3, ARHGEF1, DYNLRB1, AL450990.1, GH1, CBL, ZFHX4-AS1, SPRYD3, TTF1, CHDH, ENSG00000250247, TSPAN10, SNORD37,
MCM3AP-AS1, AC091133.3, SSC5D, LPCAT2, SNORD114-19, ENSG00000146147, MECP2, CENPX, LZTR1, CDRT8, THAP9-AS1, MTMR9LP, DNM1L, SNHG35, ENSG00000279758, FBF1, BHLHE22-AS1, NCAPG2, CYP11A1, AC092067.1, PDE5A, AC010997.2, RPL23AP7, SCARNA17, ICA1,
ARHGAP9, ENSG00000280890, LTBP2, ENSG00000239408, RNY3, ZNF503, CLP1, RAP1GAP, ENSG00000226314, TMEM127, MLX, RUNDC3A, SMAP2, CLOCK, CLPP, ENSG00000260900, SAP30L-AS1, KDM4C, TGFBRAP1, DDX11L10, TAF5, SLC22A6, ENSG00000278200, ANKRD20A18P, AC005544.2,
SMIM3, KIF2C, BHMT, PPP1R8, GLT8D2, CDK6-AS1, BAG4, TMTC3, SKIC3, RPL4P4, AC011498.1, ENSG00000267144, SGO2, SNORD3J, MFF-DT, DSCAM-IT1, CSNK2A2, ENSG00000151067, ST20-MTHFS, GSK3A, GSN-AS1, LMAN2L, RAB41, SIK3, CPAMD8,
TRA2B, PTP4A3, ENSG00000261002, AC093843.1, CPVL, RCL1, EXOSC1, GDE1, FNTA, MIR4674, ARHGEF17, FOLR1, MTARC1, MCTS1, STAT6, IGLV1-36, LY86-AS1, ZNF12, WBP2NL, ZFP14, QSOX1, IGLV4-69, UBL7, ENSG00000253172, RNU6ATAC11P,
TMEM145, RN7SKP114, DBNL, NSD2, RPS26, IPO11, DEPDC5, TUBD1, STARD8, ANKS4B, SDHAF2, ZNF280D, ENSG00000224092, ENSG00000259010, ACKR2, DISP3, TMEM250, LINC02749, NOP2, ENSG00000260565, FBXW7, ENSG00000277867, ZNF142, AC011524.2, VNN3P,
FSTL5, CARD10, BCAS3, ZBP1, ACBD7, SMARCB1, ENSG00000248587, MGAT4A, CEP95, EID1, KAT7, GAB1, RNU6ATAC32P, TNIK, E2F2, CLBA1, MPZL3, NBEAL1, KCNK1, TBC1D13, THTPA, PRRC2C, LINC01607, EXOC2, ERI1,
WASF2, MTTP, TRMT10C, MIR4515, B3GALT5-AS1, CYLD-AS1, CRNKL1, UBE2I-AS1, RPS18, SLC29A4, S100Z, REEP4, RNVU1-3, RIN3, HECW2, UBE2L3, ENSG00000215802, NFE2L1-DT, SNORD45C, LOC124902280, BACE2, BMPR1A, ABCC4, MIA2, ENSG00000278953,
RRM2, GPSM3, RRAS2, AC008115.1, ZNF747-DT, ENSG00000267002, TMEM150A, PUDP, FOXN3-AS1, ZNF233, AMBRA1, AMBP, ELK1, SSBP3P5, WNK2, CSF3R, DIO1, GTF3C3, ZNF615, ENSG00000249333, MAJIN, FYTTD1, ENSG00000215380, ARID5A, LSAMP,
NHEJ1, HMSD, TNKS, LINC03013, CTDSPL, BCAT2, NPM1, ZDHHC20, AL136982.7, OLFM1, TRIM15, CBFA2T2, AKR1C8, ENSG00000267676, LINC02733, KLHL28, ENSG00000256594, UBR5, FAM86GP, R3HDM2, ENO3, PLAA, SNORD115-33, ENSG00000256030, CIMAP1C,
ECT2, LINC02288, CD320, AP003068.1, CORIN, LOC100506271, ITPKC, TMEM14A, RAB31, KCNN4, ENSG00000235494, ENSG00000279673, DYNC2I2, ZCRB1, NKD2, CENPCP1, LRP5, ZFAS1, KLHL11, EIF2B2, UBA52, C3orf22, LINC02356, ENSG00000283142, AC007603.1,
ZNF576, ITPRIPL1, TRGV7, ZBTB18, BLOC1S3, ADAMTS6, COX6A1, RNF150, CAPN1-AS1, TLK1, ENSG00000240338, RFX2, ENSG00000251273, LRATD1, LINC01748, ENSG00000232104, CYP2C8, ALDH6A1, TMX3, DDX42, PIP4K2A, NDUFAB1, TTLL9, ENSG00000260927, MIR4754,
RSF1, RELA, SST, CNOT10, MYCL, KHDC3L, ENSG00000279448, CCT5, ENSG00000257252, EGOT, KLF4, IL17RA, LEF1-AS1, HTR3A, LOC124900414, WDR36, HARS2, TDRD6-AS1, CLUHP3, ENSG00000224032, RRAGB, UGT1A9, TTC9, ABCB8, PALM2,
ENSG00000237945, PCK1, MIR7850, RABEP1, STK38L, MYL11, RHOC, AC027020.2, ENSG00000237879, AGFG2, PDE7B-AS1, TRAJ22, ENSG00000180105, ID3, RNU6-451P, NOP58, CXorf38, KCTD15, CDK3, ENSG00000253330, ALOX12P2, PRDM1, ENSG00000261071, LRRC10B, OSTF1,
AC135166.1, NBEAL2, TCTA, DTNA, ENSG00000225981, RGL1, NUTM2B-AS1, RNA5SP74, WDR47, RNU6-1073P, LOC100996437, ENSG00000232230, ENSG00000248909, FAM151B-DT, CYP7A1, MMS19, LAMTOR5-AS1, ERCC5, MID2, CCDC17, AZIN2, VCAN, U47924.2, TBL1X, FBRSL1,
GPC6, ELMO3, PROCA1, MAFTRR, EID3, RNU6-784P, KLHDC3, ENSG00000226986, ENSG00000279152, DISP2, VPS25, RBM48, HCN1, ZNF274, RBM34, IFITM3, MIEF1, AHSA1, DCLK1, GCLM, VKORC1L1, C11orf96, ABCA13, ACSL4, U2AF1L4,
BEX1, ENSG00000258805, ENSG00000279366, POLR2L, CCDC28A, AC025262.1, RTL5, PALM, MED30, WDSUB1, DNALI1, DOC2B, SNORA50C, PKD1P6, IMPDH1P10, ENKD1, METTL1, LINC00536, OR2W6P, TSPAN4, RPN1, AC026803.1, LOC101929270, ENSG00000269307, ELF2,
MST1, AAR2, KLRC2, ADRB1, ENSG00000278382, RPS13, ZNF92, DNAJB9, EVPLL, MAP3K21, CES1, LINC03011, AC096992.2, POLL, AL390866.1, YIF1B, ENSG00000268889, PRND, AC011445.2, APOBEC3C, LINC01305, ENSG00000251593, ATP6V0A1, LRRC51, SRSF7,
ZNF654, MRPL52, ADO, TZMP1, IQCH, PABIR3, MRM3, LOC105376292, RPL36AL, PPFIA2, SNHG1, ENSG00000259562, TSNAX, ENSG00000279114, TXNRD2, ENSG00000260714, RNA5SP146, SYK, RN7SL454P, PSMB3, ENSG00000267084, CACHD1, PSMD12, ERMP1, AL139123.1,
PRH1, SAMD13, ENSG00000270798, ABRAXAS2, EML5, PPP5C, ENSG00000231154, LMBR1L, PLEKHA3, ENSG00000224727, ENSG00000273345, AC087276.2, FARP1, ZBTB8A, LMNTD2, SETD6, ENSG00000248554, SEMA7A, DDX11, RPL21, ZBTB40, IDH1, HSP90AB1, PCED1B-AS1, ICAM3,
AC090607.5, PABIR1, ENSG00000259171, GANC, BEX4, TMEM65, TAF6L, ANKRD11, DNAJC3-DT, SMAD3-AS1, RIT1, C22orf39, KRT8P14, PDCL2, TIAM2, AC107072.1, BX323046.1, NUBP1, ENSG00000275540, ASS1P5, LOC100507053, TMED7, IFFO1, RFWD3, KRT18P41,
PNPLA1, FBXO3, AL611929.1, MAMDC4, VWA3B, TMEM130, AL390856.1, FHL2, SRP19, RAP2B, CITED1, CILP2, SFT2D1, INAVA, AL355297.2, ZNF454, DCUN1D2, ENSG00000229143, ENSG00000231744, LOC101929470, DBP, SCYL2, ALDH18A1, ULBP1, PTAR1,
AC104184.1, TFIP11-DT, SERPINA13P, ARL16, BLTP3B, SH3BGRL3, NGRN, ARRDC1, PRKAR2A-AS1, KLF10, EMG1, ENSG00000250644, PARP1, MIR3928, ENSG00000227813, ZNF501, TM4SF5, ISLR, DICER1, ITGBL1, ALDH1L1, CD72, ENSG00000233028, NENFP3, CPOX,
MIF4GD, ENSG00000263125, PWP1, CSTF3, SEPTIN7P2, AFG3L2, IPO4, ENSG00000229468, ENSG00000267348, PSMB4, ENSG00000264714, PTPRG, LIN7C, PSMD11, AC006159.2, SSBP1, ENSG00000231240, CAAP1, SCN9A, KLK9, DRAM1, FNDC11, SYVN1, ENSG00000234391, BIN1,
MRPS18C, ZMAT3, OCIAD1, ENSG00000216723, ENSG00000279757, MIR155HG, RPS4XP16, SDK1, AC004895.1, RPL35AP17, CT66, IFIT1, PELI1, DCAF6, UPF3B, TMEM160, ENSG00000259434, FAM133B, LINC02392, GFUS, AL109976.1, FOXD3-AS1, ZNF784, IFTAP, TG,
LINC02846, CYP27B1, SLC25A26, AL359880.1, LINC00240, ENSG00000262097, CENPS, DNAJC27-AS1, MRNIP, MIR3681HG, TCIRG1, UBLCP1, SEPTIN4, HS3ST3A1, ZPBP, MTAP, H2BC11, AC078906.1, AC004233.1, TGDS, ENSG00000228695, CYP3A4, ADH1A, PECR, RPL34,
TLCD4-RWDD3, SNORC, RUNX3, TRAF2, HYCC1, ENSG00000225806, RADIL, TMEM140, ENSG00000251583, RPL36AP48, TRGJP2, GFRA1, HOTAIRM1, ENSG00000272663, POU3F1, ZC3H15, GSTM2, CORO1B, DNAI3, IDE, MYO1E, ENSG00000163602, ENSG00000275386, H1-2, ENSG00000100101,
SLC25A47, KCMF1, LOC100422497, DMTF1, INO80E, EIF3D, BOP1, IFT56, RTP1, LOC124901355, ENSG00000232874, CD163L1, SEC24A, CCDC32, RRAGC-DT, YIPF6, CFAP57, FAM168A, TIMM23, ENSG00000249069, TDP1, ZHX3, ARRDC3, LDB2, NKRF,
WDR54, RPL13AP20, MIR6747, EMC4, TBC1D8-AS1, ZNF800, TUBB2B, SLC9A6, PCIF1, S100P, AC012506.2, PNPLA2, AL139412.1, ARHGAP45, NENF, TNFRSF19, LINC02983, TINF2, RAP1GAP2, AC133919.2, FAR2-AS1, WDR87, FBXW5, KRTCAP2, CBFA2T3,
HAGH, NUTF2P6, CD63, SHISA4, ENSG00000249766, FASTKD4, CHMP2A, INKA1, CCNA2, ENSG00000273171, ULK4, PPIL3, ENSG00000259577, TAAR4P, TCHP, LINC01108, IARS1, AC008403.3, ENSG00000273674, PMEL, AP002008.1, TSHR, RN7SL411P, MT4, FOXK1,
ENSG00000257512, AC015712.1, CFAP299, CUTA, TLCD4, AC092120.1, FAM156A, RDM1P5, ENSG00000238132, TRIM56, ENSG00000229836, ENSG00000230438, IL23A, IL13RA1, SNRNP70, KATNAL2, MPDU1, SNORD52, CHTOP, LOC124900285, TDRD7, RNU4-2, TSTD3, PPIEL, MCRS1,
C4BPA, INTS13, UBR1, PLEKHH2, GPKOW, AC005786.2, ATAD3B, NUDT18, ENSG00000259013, TSPAN1, ANKRD33BP1, BLM, U91328.3, ENSG00000233966, PITX1, AL118558.3, RPS2P57, HSD17B1, ENSG00000245768, TMEM255B, ENSG00000253535, EML6, AP001099.1, PPP1R13B-DT, TCF25,
HSPA5, LINC00301, AC138207.4, CBLN3, ENSG00000272888, RASGEF1B, ENSG00000233183, GCFC2, PRMT2IP, INPPL1, F2RL1, SLC38A4, LOC124900212, ENSG00000197182, ELMOD3, ENSG00000269145, CIMIP5, DHX8, AP007216.2, ENSG00000256721, DEPDC1, RPL14, AC020922.4, CBX3, CCDC22,
RNF182, PFKFB4, LAS1L, TMEM161B-DT, RBCK1, TSTD1, TRAPPC9, LINC02709, AC121757.1, ATP5MF, CTNND2, AC117394.2, CCN2, MIR601, LINC00635, CTNNA1, ENSG00000216687, ERP44, TMEM184A, LINC01285, FAM204A, ENSG00000226853, ENSG00000276520, SELENOI, ENSG00000230373,
AL050338.1, HPGD, ENSG00000243304, AC243585.2, AL596094.1, AC136443.3, AFF3, HISLA, MINDY1, RHBG, RPS2P32, HIVEP2, CDC25C, MIR138-2, TAF2, REPS1, RCBTB1, ENSG00000272853, AKAP2, FBXO42, PRDM4, RNU2-4P, LINC01874, LOC101930276, SV2A,
ENSG00000242358, GUSBP1, RPS6KA4, ACRBP, LRSAM1, MAP4K2, ENSG00000238123, LINC02026, PTPRH, AC005972.1, CYP2J2, ENSG00000241690, DHX35, OAS3, COG1, ENSG00000251131, PRR14, CTDSPL2, ENSG00000255627, HAL, MVB12B, ARAF, ENSG00000261459, ENSG00000264058, FSD1,
RAB15, RAB2B, NOC3L, BTRC, IMMP2L, NKIRAS1, LMNA, ARHGEF18, AC006058.3, POFUT1, RNPS1, AL031670.1, ASB15-AS1, FAM162A, ENSG00000228288, ARL1, ENSG00000268744, DCTN3, ARHGEF10L, DNAJC24, CEP164, MOCS3, SKOR2, CKS2, ENSG00000256377,
FAM13B, TCP11L2, TSNAXIP1, CFAP95-DT, GRHL2, ADTRP, SAMD14, ATF4, H3C7, TVP23C, LENG9, ENSG00000260865, LOC101929566, SEPTIN7-DT, TRIM6, AL122034.1, AKR1A1, ENSG00000237978, RSKR, RCOR2, NUP85, DNAJC5G, DMP1-AS1, ICE2, DNAJC10,
CELF1, AL138762.1, RHBDF1, ENSG00000216775, ZNF682, ENSG00000261220, PRAC2, FN3KRP, WNT4, SGK2, FTCDNL1, AC018558.2, DHRS4-AS1, PEAK1, IGLV1-47, ENSG00000237864, CLDN14-AS1, AMDHD1, ZNF511-PRAP1, ING5, PARM1, TRAJ10, ENSG00000267261, PDE11A, ARMC3,
IL4R, MTF2, TGM1, RFX5-AS1, COSMOC, ENSG00000276805, NOL4L-AS1, KDSR-DT, TPMT, C5orf22, PIEZO2, DUSP16, SVBP, ADARB1, NR1H2, ENSG00000258777, LOC105374974, MEIOB, GOLGA8B, RNU1-19P, PGDP1, PMCH, FHIP2A, CXCL16, PPM1B,
STT3A-AS1, NSA2, PFDN6, AC001226.1, KBTBD7, ENSG00000268083, AC072062.1, KLHL7, NDUFS6, ZCWPW2, EAPP, ENSG00000255790, INPP5D, AC079305.1, HYOU1, ENSG00000230385, MIR3939, LINC01115, ENSG00000175730, YPEL4, LINC01128, GATD1-DT, UNC5B-AS1, TSLIG1, GUCY1B2,
AC021134.1, QTRT1, MAGI1, PLEKHA8P1, SNORA21, ENSG00000258529, ATP8B3, PLEKHF1, RBM4B, IER2, GLIPR1, AC062015.1, SIKE1, FADS6, STK10, LINC02003, SDHA, NRIP3-DT, TIGD5, LOC102724768, ENSG00000279482, SKIL, IFT52, NIPBL, NUCKS1P1,
ENSG00000225046, DYNLT3, PEX5, NECAP2, ZMAT1, SNUPN, SEC61B, AC007787.1, XRCC4, ENSG00000272145, ENSG00000215006, NME6, USP53, ENSG00000139323, AC007403.1, EFCAB14, UBE2M, PLK3, CHRNB4, PTPRA, ENSG00000235438, AL022313.2, ENSG00000214867, SIRLNT, MSI2,
ZNF890P, SIX3, HIF3A, FER1L4, TK2, PREP, SEC11A, PCED1A, CHN2, FETUB, NANOS3, ENO4, ENSG00000214999, ENSG00000203804, USF1, AC105206.1, AC007405.2, AAK1, TMEM147-AS1, ZSWIM5, CAND1, NXPE3, ITGB4, TMEM39A, MRNIP-DT,
KLHL2, AC067930.3, ARHGEF2-AS1, CLDN6, TPCN2, ZDHHC15, AKT2, PWP2, ENSG00000218996, FAM237B, UBTF, CPA4, ELAPOR2, POMT2, RAB6A, UGT2A3, AL133396.2, GCKR, AC110769.1, ENTPD3-AS1, CNOT9, MAPRE2, SPACA1, NEIL2, ENSG00000230641,
MDN1, GAPDHP51, AP000892.1, TMPOP2, AC026191.1, RBSN, KCNK13, ENSG00000224834, WDR45B, TGFB1, TOP1MT, RPS16, ACER3, MCM5, LINC01558, DNM3, CPB2, GPRC5D-AS1, H4C3, ENSG00000282885, MFSD2B, MBD6, GATA6-AS1, RHOBTB1, ZNF571-AS1,
SPDL1, ABHD8, NRXN2, THOC3, KRTAP4-7, MCM7, LINC02800, CYTH3, MYEOV, ENSG00000278050, ARHGAP19, BTBD1, AC020765.2, OSR2, RDX, LOC107984948, GALR1, LINC01708, SLC11A2, KANSL1-AS1, AL121672.1, ZEB2, SPG21, LINC01623, MYO19,
ENSG00000267384, LTA, ENSG00000172186, ZBED5, SBF2-AS1, SLC26A4, HYDIN, BMF, OST4, DEAF1, TSC22D1, ENSG00000271163, SNORA57, SPINT2, YBX1, CX3CR1, BEAN1, IL22RA1, AL109811.4, SETD2, SERAC1, ENSG00000234521, RERE, TRAPPC12, TTC28,
ENSG00000253218, CUL4B, VWA8-AS1, ZSWIM3, SMARCAD1-DT, PSD2-AS1, OAF, MIR6891, TRIAP1, RPL36A-HNRNPH2, AC108449.2, USP11, ENSG00000225728, ENSG00000232909, ADAT3, CCDC97, HLX, RAB11A, SMC1A, EGLN3, ATP6AP1, TMTC2, SOCS6, IFT74, DGKG,
MIER1, ENSG00000229692, SHROOM2, POP5, MAPK3, NOMO2, STK36, CARS1, SPATA7, TIMM10B, GFY, ARL2BP, ENSG00000236505, ENSG00000257489, AC117500.3, AC009120.5, ELOA-AS1, RPL23AP79, TLE1, AC000035.1, ZNF79, BICD1-AS1, SPC25, GUSBP2, ZBED3-AS1,
AC117386.2, ENSG00000259338, ZFP90, RNF20, ENSG00000280277, AC010547.2, RNU4-60P, ENSG00000280426, RPS27P30, PLEKHA2, LLPH-DT, GPATCH8, GALNT2, SMS, ENSG00000213160, YARS1, ENSG00000279584, UCHL3, DUS4L, ENSG00000236200, LINC01144, HDHD5-AS1, CYP1B1-AS1, FOCAD-AS1, SCLT1,
TNFAIP1, MARS2, YWHAH, ENSG00000259080, HERC6, ZNF225-AS1, SLC35B3, ENSG00000258957, AL356414.1, TRAPPC4, NUDT16L2P, ENSG00000229388, AC104187.1, LINC02008, RIN2, C17orf58, EIF3J, SLC27A5, AC009133.4, NLGN1, HOXA4, PPM1M, SNX24, IQCJ, FAIM2,
NAPG, ENSG00000255443, CYB5R5, ITGB1-DT, VPS29, MMP20-AS1, ENTR1, AC008438.2, AC016773.1, LINC00620, ZC3H7A, TMEM35A, SRSF9, GID4, NEK7, ENSG00000235554, GPR107, MIR5194, PRR11, EYA1, SPACA6, MYL12-AS1, LINC02868, MIR4289, EPC2,
PRDM2, RFPL4B, SIPA1L1, CITED2, AC135050.5, KLHL27, SYS1-DBNDD2, FAM90A1, MAP1LC3B2, TVP23A, FAM50A, NCAM1, OPN5, BRMS1L, NT5DC2, MIR6864, SCAMP3, SLC2A2, NUTF2, NFIX, ZNF20, HDAC4, VWF, EGFLAM-AS4, ENSG00000257878,
UBE2E2-DT, PCSK6-AS1, ENSG00000269107, HOXB8, TMCO4, RPS8P8, STRADB, C5orf52, AEBP1, HNRNPK, ANKEF1, TMEM165, METTL17, INTS6L, AC005703.1, ENSG00000249898, MIR759, UBE2E2, PRKG2, GPATCH2, ABCA8, ESS2, PKN1, ENSG00000249253, ILDR1,
ATR, AC068205.1, NME9, GPRIN2, AC018358.1, TSNAX-DISC1, ENSG00000223559, GJC1, CRACDL, TES, KTN1, LOC124902477, DNAL1, MIR4295, SAXO1, ZFHX4, APOA5, ENSG00000282827, SLC16A14, AL139383.1, RNU1-154P, OR13C2, LINC00355, GCHFR, GCNT1,
TIMM9, PEX10, QARS1, LINC00706, ZSCAN26, AGBL5-AS1, FAM222A, FERMT2, ENSG00000260526, ENSG00000224807, FMNL1, ZNF273, PPEF1, KRT10-AS1, COG6, ZCCHC10, OR1X1P, ENSG00000224864, PRX, LOC100419553, KDM1B, MSL2, RAET1L, CARF, VGLL4,
AC008522.1, AC015849.2, RN7SL538P, PTOV1-AS1, POGK, TRMT61B, YPEL2, GDI1, AC107909.2, MIR4727, ZBTB10, JAKMIP1-DT, RAD9B, ENSG00000274760, CCNE2, LY6K, POR, ZNF268, PRDX5, MIR4710, FTO, MGAT2, HDDC2, RIN1, GALNT4,
ENSG00000270604, RPS11P1, CH25H, CTSV, TBXAS1, ZPBP2, SREBF1, TIAL1, ARPC2, ELAVL1, SPTBN1, AMACR, WARS2, SPECC1-DT, AL109837.2, ENTPD3, PKHD1L1, WDR43, FLVCR2, PPP1R16B, PIP5K1A, RTL8C, MORC3, MYG1-AS1, LRRC4C,
CLDN16, YBEY, LINC02815, LOC100422519, AC103702.1, SPATA32, AP1B1, PDZPH1P, NBPF1, RPL36, DPAGT1, RAB27A, AL137027.1, ENSG00000241318, NAALADL1, ENSG00000249372, AC007375.3, ENDOU, LRRK2, LACTB2-AS1, NUDT9, ENSG00000253882, LINC02593, AURKAIP1, ENSG00000234336,
THUMPD3-AS1, MC5R, RPL15, LOC101927237, RUFY4, AC016027.1, SYT6, ENSG00000223935, PIP5K1C, UBC, AC026992.1, LUCAT1, RPS21, CUEDC2, GPN3, KANSL3, ENSG00000253390, WASHC5, PIAS4, TERF2, ARL10, ENSG00000255121, LTBR, ENSG00000271943, HMG20B,
RABGEF1P1, ENSG00000261242, ENSG00000279785, RNF139-DT, AC005614.1, ROCK1P1, AC005162.2, ENSG00000215572, CERCAM, ZNF578, PREB, B3GNT5, PPP1R2B, ENSG00000240006, AC121338.2, NEK5, TAF4B, HOMER3, CSTF2T, PKNOX2, NRCAM, MYADM, MSLN, NCMAP, LOC105372480,
GGTLC1, ENSG00000213513, COPRS, CHROMR, PKD1, TMEM222, MIR583, AC012409.4, PCDHGC3, ENDOV, ATP5F1C, FGD6, FOXA2, TMEM62, METAP1D, CD99, PARAIL, MUCL1, ZNF713, CCER2, ENSG00000236056, CAMSAP3, HNRNPH3, NICOL1, CT62,
MIR4733, AC002470.1, NQO2, AL449266.1, SYT13, MATN1-AS1, YY1AP1, UBR7, CCNT1, MFSD11, UNKL-AS1, MS4A13, CRY1, FRK, HSPE1-MOB4, EHMT2, CUL3, FLVCR1, ENSG00000215296, MIF, TFG, CYP20A1, ENSG00000203441, PLPP3, FEN1,
ILDR2, SNHG12, ZNF768, UHMK1, ZNF260, CDKL2, ENSG00000237259, ZNF599, EHD1, C16orf46-AS1, CHILL1, AGRN, ENSG00000258653, CSDE1, XPO5, ENSG00000244730, HSF2BP, ARFGAP1, PPP6C, KIRREL3, MDGA1, EXTL2, ABHD1, TSNAX-DT, BPTF,
AC005920.4, PITPNB, AC022034.4, DNPEP-AS1, ARL5AP3, PRKCG, ENSG00000271949, RAB11B, RNU6-1115P, VN1R108P, APTR, TLE6, NLK, WAC, SNRPB, RFX7, GAD2, AC068724.1, ENSG00000237854, AAGAB, TMEM51, TMEM63C, ZNF561, WNT2, DLGAP1-AS6,
NFXL1, UBB, SF3A3, CSF1R, PGBD2, PACRGL, WDR81, BRME1, MPZL1, LOC124904242, FNBP4, DDN, PRSS16, VAV3, ESRRA, PPIH, LOC101927605, PMS1, ENSG00000232044, MPHOSPH8, AL360268.1, PAQR6, ZNF692-DT, ENSG00000260882, ZCCHC24,
CAPZA1, S100A2, ENSG00000267594, RAB1B, TDRD1, IKZF2, TNIP1, SKIC8, BRPF1, DKKL1, CYP2C9, FLAD1, EEA1, ENSG00000253887, QSOX2, IQGAP2-AS1, ENSG00000279613, PSENEN, ENTPD5, MIGA1, UBQLN1-AS1, ENSG00000112541, ENSG00000270982, GOLT1A, MSMP,
CCNI, MPZ, ENSG00000278962, PLEKHG3, RNU6-781P, BICRA-AS2, PSRC1, MGAT1, ALPK2, MAP9, FADD, ENSG00000275948, CRYBB2, MRPL20-AS1, AC242842.1, ENSG00000219294, RIMKLA, EVA1A-AS, ENSG00000205579, UBALD2, TMEM242, SLC25A51, SYNRG, LOC101928965, AC093152.1,
ENSG00000279886, DUSP28, LINC02104, ZFAND2A, OASL, TPSG1, ENSG00000273062, ZNF557, BLOC1S4, ENSG00000224897, IL1R1, HAO1, TINAGL1, RN7SL688P, ZSWIM8, ZDHHC19, SEC14L1, ASF1B, LIMCH1, HEATR5A, POLR2C, CLPSL2, TNKS2-DT, LINS1, CREBZF,
AC026202.3, ENSG00000259347, XAGE5, SEC24D, RN7SL307P, ENSG00000250678, EFHD1, XKR4, WDR77, RNA5SP422, PFN1, CSE1L-DT, GNGT2, ANKRD13D, TMEM263-DT, LUC7L, ENSG00000225978, AL590302.1, TCF7L1, AC020928.2, SLC9A3P2, ODF1, SLC15A1, SCARF2, AC022447.3,
LIMD1, GNPAT, GNPTAB, ARHGAP25, ENSG00000236857, TALDO1, GOLGA1, ZNF841, ANGPT1, TRAV2, DDX5, AC009229.2, ENSG00000248884, DEPDC4, TCTN2, RIMKLB, WDR74, SIRT5, KIF5A, MISFA, AL589765.4, MAB21L3, SCML1, AC079949.2, RBFOX3,
AL157400.3, ZNF354B, ENSG00000232504, ENSG00000269533, KLHL36, SCAF8, CLINT1, NT5C3B, AC019131.1, AL158847.1, ATRN, ENSG00000267518, SNORD38A, LOC105370921, PFN2, RNF213-AS1, MGRN1, CFAP20, FKBP7, CYB5B, MYL2, CPSF2, AC020558.1, RN7SL299P, ENSG00000275038,
GTF2F2, MIR766, LINC02160, LRRC37A3, ENSG00000269954, GBX2-AS1, CDR2-DT, VTRNA1-2, PIGU, ENSG00000283663, STC2, RWDD3-DT, MIR219A1, ENSG00000267653, RNU1-1, ENSG00000277611, SNORA55, RPA2, CDCA4P1, IFI30, ENSG00000267278, CTXN1, LRRC25, ARSB, NEK9,
GRID2, RBM25, SERPINE2, TRIM59, GRK5, ENSG00000252200, KCNJ15, LDLRAD4, CCDC191, ENSG00000269038, ENSG00000226243, RNU6-927P, ARHGEF12, MIR4488, AP005137.2, APOM, SIGMAR1, ENSG00000257497, AC004471.1, FAU, ENSG00000269755, EDC3, DNHD1, CIITA, ST8SIA1,
TMED7-TICAM2, RNU6-1196P, AL139035.1, ZW10, LINC01664, RIMOC1, ENSG00000226193, CDCA7L, RNVU1-2A, RPL13P5, XPR1, AL359915.1, UBE2Q1, YPEL5, MIR592, SS18L1, POLE4, AKAP8, ENSG00000227543, COPE, PDGFRA, SGPL1, SMYD3, ST8SIA5-DT, LINC03146,
LANCL2, GTF2A2, ENSG00000239569, TPRG1L, EIF5B, NADK, CC2D2B, FEZF1, KCNH4, LINC01091, NOP10, CPXM1, SNHG26, RNF44, LOC105379327, PRICKLE2, LINC02380, MRPS31P5, PRKCZ, GTF3AP2, ENSG00000258876, PORCN, ZNF311, ZNF562, ESD,
ZNHIT1, KDM4B, LOC389602, ZNF395, CASTOR3P, NCAPH, LINC02410, MPC2, ENSG00000250129, MIR3914-1, ID2, CPT1C, LRRIQ3, AC079949.1, MAP3K11, HDHD5, PAIP1, B3GNT7, CNDP2, UQCC1, FBXO9, C19orf85, CCNG1, ENSG00000264070, ENSG00000278998,
C8orf48, ANKS1B, AC074044.1, SPIN3, NET1, PDK4, PEX26, RNA5SP421, RPL8P5, PROS1, CNPY3, MIR31HG, AC136475.7, ZNF649-AS1, CHCHD7, CIMAP1D, LBHD1, RHEBL1, ENHO, RAMP1, CMC1, ENSG00000277542, ENSG00000265758, SEPTIN5, TMEM79,
ZHX1-C8orf76, AL360157.1, METTL5, SEM1, RPL31P29, MIR6081, ETV4, OS9, CUL7, LY6E, CHURC1, EXOSC2, RPS6KC1, DARS1-AS1, OAS1, ENSG00000235200, DPY19L4, MIR6870, SNX19, ENSG00000245281, ZNF468, AP001972.4, NUP88, IGFBP7, LOC791091,
ENSG00000271918, CR2, TCEANC2, ZBTB2, ARSA, ZNF304, ZFP64, NAGPA, ZXDA, LINC00616, ENSG00000270614, PDX1, FOLH1, ABT1, TIMM17B, KIF21A, AL359397.1, XPNPEP1, SUGT1P4-STRA6LP, NANS, KLF7, ENSG00000240429, ENSG00000272762, C1orf220, WARS1,
MED21, MAT2B, CNST, AL138885.2, CSMD1, ZNF425, ABLIM1, CCDC78, MCRIP2, LOC100418888, ENSG00000223910, AC010654.1, TTLL12, CDS1, QRICH1, CALM1, SPAG16, ENSG00000260519, PDCD6IPP2, RPIA, KRT18P38, AL359851.1, SERINC4, SEZ6L2, ENSG00000230865,
FKTN, TSPAN11, TULP4, NCAM1-AS2, ENSG00000267519, CXXC1P1, ENSG00000204894, STMP1, MED15P6, WTAP, TRUB2, KRT89P, ACP1, ARPP21, ZNF503-AS2, LIAT1, AKAP12, CLCC1, REXO2, ENSG00000258469, ENSG00000105889, AC127029.2, RYR3, WDR11, RNVU1-19,
ALDH1B1, ENSG00000225746, CDC42SE2, SNHG33, GTF2IRD1, VMA22, TMEM237, PTPN5, PLD1, LTA4H, MIR138-1, MED13, SS18L2, ENSG00000275103, MAF1, APOC3, ENSG00000256393, TMA7B, IRF1, PGK1, HOXB-AS3, BMPR2, PROCR, LINC02172, ENSG00000279259,
NRM, PPARA, DNAJC12, NEK2-DT, ENSG00000230769, CXXC1, NDUFC1, ARLN, HEBP1, MIR100HG, THNSL1, AC010761.6, ENSG00000226425, EFR3A, TOMM20, SSR1P2, RPL17P30, MIR301B, KMT2E, LOC101929269, PIKFYVE, RPS14, GARRE1, ENSG00000179342, DDX31,
SOX9, ENSG00000227438, CYGB, ENSG00000237499, RPLP1P3, FAF2, AL137224.1, ENSG00000228512, DNAJC3, PCDHB15, DCAF12L2, RNF130, ZNF56P, PCBP2, LINC01767, PFDN2, SNHG5, AC067750.1, PENK, ENSG00000273270, LARS1, CCDC85A, WNT2B, FJX1, ARHGEF28,
AC073957.1, SEPTIN3, WDR5, MOB1A, USP32, FIGNL1, RNA5SP442, LINC02348, SHOX2, ENSG00000244036, WNT16, FPR1, SLC25A48, SMAD9, BUD31, AP000547.3, COPB2-DT, SELENOP, ENSG00000279489, SLC7A2, AKAP7, RBM15, ENSG00000230546, HTR1F, SPIDR,
ENSG00000215840, MRPS9, AP2A2, ENSG00000279035, TM7SF2, ENSG00000214330, SMCHD1, ATP13A3, WNT5B, ACP6, PDAP1, OLA1P2, F8A1, RCBTB2, TSPAN33, HJV, ZNF391, FN3K, MIR133A1HG, ENSG00000258679, NUP188, IER3IP1, COMMD7, AP003498.1, LOC100419318,
SNORD115-25, MED24, GKAP1, ENOPH1, TMEM80, ENSG00000205424, KCNK2, ENTPD6, COX15, LEMD1-DT, TMEM52B, TRAJ61, SERPINA5, TRIM61, AL450468.2, SOCS3, TLN2, THSD4, ENSG00000224886, NMUR1, ENSG00000225638, BTN2A2, POLD2, SH3GL1, STK32A,
MAP3K14, AHR, MYMK, HNF4G, ZMYM6, MIR199A2, MCRIP1, LINC01426, ENSG00000255968, ALDH5A1, ODAD1, CNOT8, ARHGAP30, ADCY10, EIF2D, DOCK8, HTD2, RPLP0, DALRD3, SCYL3, UBE3D, ZNF570, UNG, CCDC144CP, TEK,
IER3, TDRKH-AS1, ENSG00000225914, TAGAP-AS1, MIER3, LOC100128906, IL15, EPHA5-AS1, LINC02610, DCTN1, LPAR2, CUL4A, ENSG00000250339, PROSER1, ENSG00000225138, PC, BABAM2, CDK4, MRPS11, SMCR8, RN7SL3, FBN1, UNC5B, ZFYVE19, KLLN,
SLC35A3, RAD21, MIR9-1HG, RNF2, DNASE1L3, OR4K5, LINC00574, ALYREF, PABPC1L, HDGFL2, RPL23AP55, ZNF639, DIMT1P1, ADA, ENSG00000249262, ZNF474, FBXL5, ENSG00000259251, ENSG00000261202, TSG101, TRAPPC2, ZNF630, ENSG00000272192, ENSG00000225585, AC024651.2,
FCF1, TOR4A, ENSG00000231466, TAS2R62P, ENSG00000224043, AL662844.4, ENSG00000227540, SERF2, C19orf53, MED11, SDK1-AS1, ZNF662, SBF1, MIR4425, CASC3, MRPL18, RAB35-AS1, LINC01641, FAM234A, HSPB1, ZNF585A, ENSG00000240992, TRPM7, RAB8A, AC100788.1,
MTCP1, ENSG00000235546, NDUFAF4, AC074286.1, ACD, PGM2L1, RMRP, RUSF1-DT, PHC3, SLMAP, ENSG00000241621, ZBTB47, HOXA7, PNN, AC009126.1, ENSG00000236352, RNU6-841P, AL355490.2, ENSG00000272139, COP1, PRECSIT, CHRNA7, ENSG00000236208, DEPP1, ZKSCAN4,
TIMP2, ANKRD2, LINC00687, TMEM214, ADAM15, CD68, ENSG00000258793, IL7R, CXorf58, SLC15A4, HMGN2P26, PRELID2, CDC5L, RPL13AP12, AP000879.2, GOLGA7B, LYRM1, ADH1B, TAX1BP1-AS1, RPL12P45, MIR1244-3, HOXB-AS1, ENSG00000272741, EFHB, LOC613206,
KRT17, KANSL2, RNU6-1093P, SARNP, ENSG00000226191, VPS33A, FSTL4, ENSG00000242337, CCSER2, ENSG00000259788, HSD11B1, MSH2, SYCE2, ENSG00000215900, ECD, GEMIN7, ENSG00000266302, APC, TP53, ZRANB3, BSG, RNU6-117P, COPG2, THNSL2, ENSG00000233098,
GIGYF2, RNVU1-1, ENSG00000244300, RN7SL652P, LINC02015, ENSG00000267740, ENSG00000273004, LINC01089, LTAP1, CRK, MTX1, ENSG00000283563, AC099343.2, ENSG00000232185, ZNF516-DT, ABHD17C, RNF170, RPS5P5, RNU6-992P, CAV1, PANK4, LOC105370792, SEMA3C, CAD, LYPD5,
MIR3622B, RFX8, LINC03057, POC1B-GALNT4, H2BC12, ENSG00000260285, ATP2C2, MEAK7, ENSG00000218226, NELFB, PDE4D, ANKZF1, ABAT, FUS, CCDC127, SLC39A6, LOC101928994, ENSG00000255568, ABTB1, RNA5SP222, SLC28A1, ENSG00000226085, FRZB, FLOT1, CAMK2N2
